Organism: Rattus norvegicus
Source: Gene Ontology annotations
Aspect: biological process
Evidence codes: IEA electronic annotation; ISO sequence orthology; ISS sequence or structural similarity

Genes annotated directly (5):
- Epb41 (erythrocyte membrane protein band 4.1): involved in, ISO
- Epb41l2 (erythrocyte membrane protein band 4.1-like 2): involved in, IEA; ISO
- Gnai1 (G protein subunit alpha i1): involved in, ISS; ISO
- Gpsm2 (G-protein signaling modulator 2): involved in, ISO
- Numa1 (nuclear mitotic apparatus protein 1): involved in, IEA; ISO

Further genes annotated to more specific terms (1):
Ppp1r9b

GO term: positive regulation of protein localization to cell cortex
Any process that activates or increases the frequency, rate or extent of protein localization to cell cortex.
Identifier: GO:1904778
Synonyms: positive regulation of protein localisation to cell cortex; up regulation of protein localisation to cell cortex; up regulation of protein localization to cell cortex; up-regulation of protein localisation to cell cortex; up-regulation of protein localization to cell cortex; upregulation of protein localisation to cell cortex
Parent terms: is a positive regulation of protein localization to cell periphery; is a regulation of protein localization to cell cortex
Regulates: positively regulates protein localization to cell cortex
Child terms with annotated genes: positive regulation of protein localization to actin cortical patch (1)
